Organism: Xenopus tropicalis
Source: Alliance of Genome Resources disease annotations
Evidence codes: IEA electronic annotation

Associated genes (1):
- hk1 (hexokinase 1): implicated via orthology, IEA based on HK1 (Hsa)

Disease: retinitis pigmentosa 79
A retinitis pigmentosa that has material basis in heterozygous mutation in the HK1 gene on chromosome 10q22.
Identifier: DOID:0061108
Synonyms: RP79
Parent terms: is a autosomal dominant disease; is a retinitis pigmentosa
